# tRNA modification

Organism: Candida dubliniensis CD36
Source: Gene Ontology annotations
Aspect: biological process
Evidence codes: IEA electronic annotation

The covalent alteration of one or more nucleotides within a tRNA molecule to produce a tRNA molecule with a sequence that differs from that coded genetically.

Genes annotated directly (2):
- CD36_15760 (uncharacterized protein): acts upstream of or within, IEA
- CD36_44450 (tRNA (guanine46-N7)-methyltransferase): acts upstream of or within, IEA

Further genes annotated to more specific terms (15):
NCS2, CD36_42990, CD36_11750, CD36_20840, ABP140, ELP3, CD36_44920, CD36_65420, CD36_07670, MTO1, TRM1, CD36_70340, CD36_10470, CD36_87310, SPL1

Identifier: GO:0006400
Parent terms: is a tRNA processing; is a RNA modification
Child terms with annotated genes: tRNA wobble base modification (9); tRNA methylation (5); tRNA thio-modification (3)
